Organism: Homo sapiens
Source: Harmonizome dataset Pathway Commons Protein-Protein Interactions
Set type: interacting protein
Association: protein-protein associations from low-throughput or high-throughput protein-protein interaction data
Measurement: association by data aggregation

Genes (20):
INTS10, INTS6, INTS5, PLSCR1, INTS2, CSNK2B, POLR2A, TRIP13, SEM1, INTS3, NRF1, MDFI, SOX2, ANXA7, INTS9, TK1, UBC, PLK1, DSE, INTS1

Set: CPSF3L
cleavage and polyadenylation specific factor 3-like. The Integrator complex contains at least 12 subunits and associates with the C-terminal domain of RNA polymerase II large subunit (POLR2A; MIM 180660) and mediates the 3-prime end processing of small nuclear RNAs U1 (RNU1; MIM 180680) and U2 (RNU2; MIM 180690). INTS11, or CPSF3L, is the catalytic subunit of the Integrator complex (Baillat et al., 2005 [PubMed 16239144]).[supplied by OMIM, Mar 2008] (NCBI Entrez Gene Database, 54973)
Link: http://www.ncbi.nlm.nih.gov/gene/54973
